pause
Homo sapiens, Harmonizome dataset GeneRIF Biological Term Annotations

Set type: biological term
Association: gene-biological term associations from literature-supported statements describing functions of genes
Measurement: association by literature curation

Genes (11):
- BRD4 (bromodomain containing 4)
- MYC (MYC proto-oncogene, bHLH transcription factor)
- ELL (elongation factor for RNA polymerase II)
- POLR2E (RNA polymerase II, I and III subunit E)
- TAF1 (TATA-box binding protein associated factor 1)
- HBG2 (hemoglobin subunit gamma 2)
- NFKB1 (nuclear factor kappa B subunit 1)
- JMJD6 (jumonji domain containing 6, arginine demethylase and lysine hydroxylase)
- SETX (senataxin)
- POLR2A (RNA polymerase II subunit A)
- MAZ (MYC associated zinc finger protein)
